microRNA set: mesoderm formation
Species: Homo sapiens
Database: miEAA, miRPathDB GO Biological process mature

microRNAs (15):
hsa-miR-128-1-5p, hsa-miR-145-5p, hsa-miR-186-5p, hsa-miR-199a-5p, hsa-miR-200a-3p, hsa-miR-204-5p, hsa-miR-219a-5p, hsa-miR-2277-5p, hsa-miR-26a-5p, hsa-miR-29a-3p, hsa-miR-323a-3p, hsa-miR-34a-5p, hsa-miR-4746-5p, hsa-miR-486-3p, hsa-miR-605-3p
